Organism: Homo sapiens
Source: Gene Ontology annotations
Aspect: biological process
Evidence codes: IDA direct assay; IEA electronic annotation

Genes annotated directly (1):
- ARX (aristaless related homeobox): involved in, IDA PMID:37883554; IEA

Further genes annotated to more specific terms (1):
RFX6

GO term: intestinal type D enteroendocrine cell differentiation
The process in which relatively unspecialized cells acquire specialized structural and/or functional features of an intestinal type D enteroendocrine cell. Intestinal type D enteroendocrine cells are found in the gastrointestinal tract and in the pancreas and secrete somatostatin.
Identifier: GO:7770025
Parent terms: is a enteroendocrine cell differentiation; is a neuroendocrine cell differentiation
Child terms with annotated genes: pancreatic D cell differentiation (1)
